Organism: Homo sapiens
Source: Enrichr library BioPlex 2017
Set type: proteins that physically interact with the named protein or belong to its complex
Resource: http://bioplex.hms.harvard.edu/

Genes (28):
ALG9, CANX, CGRRF1, CISD2, DCAKD, DHRS7, DNAJC18, EIF2AK3, EPHB4, GJA1, HLA-A, KIAA0319L, LRFN3, LRIG3, LRP10, NETO2, PDE3B, PDZD8, PLXNB2, PPP1R15B, PTPN1, RETSAT, SLC27A3, TMEM39A, TOR3A,
TYW1, UPK3BL1, VRK2

Gene list: TMPRSS3
